# ZSCAN12 (zinc finger and SCAN domain containing 12)

Organism: Homo sapiens
Source: ChEA3 tissue library, adipose
Content: genes co-expressed with the factor in samples of this tissue

Co-expressed genes (300):
OLA1P2, XKR5, ZNF473, MIOS, TAF1A, RP11-114M5.1, RP11-1074O12.1, RP1-179P9.3, ACP4, HNRNPA3P3, HMGN2P46, VPS26BP1, RPL37AP1, RPL5P22, RHOQP2, RP11-162A23.5, ADIPOR1P2, AC104389.2, CCDC83, KLF1, RBMS2P1, MTCO1P53, RP11-349N19.2, CTD-3148I10.9, AC104389.1,
FAAP24, AC006486.9, PMS2P4, SNX29P2, CTD-2647E9.1, RP11-545A16.3, LCN15, GYPB, H2BC7, TMT1B, SPATA22, ZNF726, GYPE, SYN1, PUS7, ZXDA, SP140L, ADGRG5, TIGD6, NPHP1, CTD-2349B8.1, CDKN2D, SPRY3, LIPT1, MVB12B,
FEZF2, RP11-677N16.1, ZNF169, MSH5, PVRIG, RP11-192H23.4, LINS1, H2BC15, RP11-104C4.6, DRAXIN, NDUFAF6, NAF1, ZNF696, RCOR1, CPAP, ZNF830, HBD, HBG1, DNAAF1, CCDC28B, ARHGEF39, TYW2, RP11-1070B7.3, DCK, TRIM58,
GLB1L, S1PR4, FAM221A, RP11-382A20.3, PHLDB3, ALKBH4, WDR62, TOP6BL, PTPRCAP, TXNRD3, GTF2H1, NANOG, KIAA1549, MLLT3, SLF2, BORCS8-MEF2B, KIAA1143, WDR73, ARVCF, ADAMTSL5, AC240274.1, ATCAY, PGM2L1, SLMAP, GRAMD4P3,
BTRC, RPL30P14, RTTN, GPAA1P2, USP37, RNF20, ZNF850, A1BG, YDJC, H4C5, RNLS, RNASEH2A, CARF, TVP23C, DHX57, ZNF717, PAQR4, CLN8, FBXO30, RPS6KC1, ZNF212, PLAGL2, ABAT, PDCL, NBPF15,
CLYBL, UBXN2A, AREG, SDE2, PHOSPHO1, SLC36A4, ATXN7L1, UBXN7, AMACR, NBPF26, TOP3A, CWC22, DCUN1D1, AC093838.4, USP28, TREM1, ZBTB43, LYRM2, ANKRD54, PTGER2, LEO1, NEDD1, RAD50, MRM2, TZMP1,
KCND2, STX17, TBC1D31, TSPOAP1, RHOXF2B, LRP8, NPIPA8, YIPF4, GMPR, BBIP1, ARID3B, MED28, RRP7A, CCDC66, LGI2, RFWD3, RETREG3, ZNF777, TFIP11, H2BC18, AGPAT4, PPHLN1, BLZF1, EEF2KMT, DEDD2,
H2AX, MKRN1, ATP4A, ZC2HC1C, PSME4, WDR70, XPR1, PRELID3B, RFTN2, ELP4, GNAI3, RP5-862P8.2, RHD, TMEM87A, NOG, DPH5, ZNF557, RAB5A, GPSM2, REPS1, POC1B-GALNT4, DYNC2LI1, LINC01347, KLF12, TTR,
ZNF480, SMG1P4, DNAJA4, GRPEL2, TRAPPC11, NUBPL, NOL10, PALM2AKAP2, HSD3BP5, WDR37, FLVCR1, RP11-568K15.1, PLA2G4E, TATDN1, COX18, PNO1, H3C10, GPHN, CCDC200, C15orf40, DIPK1B, SIKE1, POLK, MTX3, HCCS,
ZNF767P, TMEM165, RTEL1, SLC39A10, DHX29, EXOSC8, SANBR, C15orf61, BLTP3B, WHAMM, FAM117A, FKBP3, FBXL4, PLGRKT, RFX3, STXBP3, NARS1, CSTF2T, EIF2S2P4, SNCA, TAFAZZIN, ZDHHC15, RUFY2, MED11, SUZ12,
CHAF1A, TEKT4P2, NUP133, CDH12, IPO11, ZNF721, CCDC6, CBFA2T2, DIS3, COG8, WDR41, CCDC117, TMEM237, DCAF1, DCAF12, RSBN1L, ATP10D, TRUB1, C5AR2, TULP3, UTP11, MTREX, TRNAU1AP, IKZF4, TXNL4A,
CRLF3, ZC3H13, ZNF318, AAGAB, SEC24A, MAPKAPK5, RGS10, RP11-611O2.3, PLEKHH3, PIK3R4, YY1, IRAK4, BMAL1, DOP1B, HDHD2, SIRT3, DNAJC17, MRPL22, SIRT5, RUNDC1, RPIA, MTMR6, RAB11FIP4, LTO1, NOMO3
